# inward rectifier potassium channel activity (GO:0005242)

Organism: Rattus norvegicus
Source: miEAA, GO Annotations indirect mature

microRNAs (8):
rno-let-7e-5p, rno-miR-342-3p, rno-let-7f-5p, rno-miR-16-5p, rno-miR-218a-5p, rno-miR-292-5p, rno-miR-21-5p, rno-miR-1-3p
